Transcription factor: ZNF544 (zinc finger protein 544)
Species: Homo sapiens
Database: ChEA3 tissue library, hematopoietic
Content: genes co-expressed with the factor in samples of this tissue

Co-expressed genes (300):
HSF2BP, ZNF204P, ZMYM1, RPL21P1, TTC3P1, ACTG1P24, SLC35D1, HAMP, SBF2, CA13, MOGAT3, RP11-582E3.4, RPL13AP6, ASB18, TCF23, PLA2G4C, DRAXIN, ZNF483, RFTN2, FAM135A, NPFFR1, SLC28A2, FER1L4, SAMD5, MYH7B,
SLC29A4, FGD5P1, GSAP, IYD, PRR27, SLC7A14, TSPAN10, ITIH1, FBXO27, PLPP2, RP11-15G8.1, GLB1L3, NOS2P3, WDR17, CHST6, ZNF843, RNF207, AC073065.3, CFAP74, OTUD7B, MOBP, PDE4C, ARHGAP42P5, RP11-617J18.1, STMND1,
OTUD6A, WDR93, PIGR, CELA2A, TNNT2, CYP1A2, SLC1A2, RP11-229P13.2, CA5A, GGT6, CCDC38, AKR1D1, AC016712.1, NFIB, TMEM130, ATP6V0D2, ZNF969P, Z97634.3, CEP89, HMGB1P39, RGS9, RILPL1, PRKN, KCTD19, TFAP4,
BNIP3P37, CTRC, DNAL1, SSTR2, ZFP42, VPS26C, HCAR1, RP11-382D8.5, RP11-58E21.1, NRXN3, CFAP221, ITIH5, KLC3, CA6, RIMS2, CCDC40, CPT1C, MRPS17P1, SULT2A1, ADAM29, VSTM4, SEC14L6, USHBP1, ZNF713, C5AR2,
PRSS27, TACC2, DACT3, CDON, AC012454.4, PCDHB1, HES2, ISLR2, FFAR4, YWHAQP5, ELF5, HMGB1P8, RP1-223H12.5, AC110926.4, SLC1A6, ZNF382, KCNK3, ZNF793, HAP1, LGI1, RP13-130D24.1, CHRNB4, SLC51A, ARHGEF4, MKRN9P,
TYRO3, LRRC36, DENND2A, MAS1, IPO5P1, TSLIG3C, RP11-347C12.3, TLCD2, DNAH7, C16orf54, FITM2, PRELP, RPLP0P2, A1BG, SLC47A1, ZNF526, SLC25A42, TTC16, UQCRHL, IL17RD, TRPV3, SH2D3A, DNAJC22, PRDM14, MDS2,
CCDC27, SYNPO2L, GTF2IRD1, METTL2B, ADRA1A, PGBD5, RP11-23E10.4, RBM22P2, AC083899.1, CCDC142, GIPR, RPS3AP47, TMEM191C, TINCR, SFT2D3, MANSC1, ZNF283, PCDHGB8P, NANOGP1, HERC2P8, RPL21P135, PRR23C, SLC35A3, RP11-169L17.3, MYO15A,
STRC, PRXL2C, DMC1, DENND2C, HERC2P5, ST8SIA1, AS3MT, HRH4, WTIP, KSR2, CTC-543D15.1, RBM7, HSPA4L, LYRM1, AL049794.1, TANGO6, NOTO, PPP1R42, PLXDC1, NPTXR, C2orf92, RERG, RND1, P2RX5-TAX1BP3, WDR31,
WBP2NL, CCDC198, ALDH1L1, POPDC1, RP1-34L19.1, STRA6, RP1-296G17.3, LLPH, GALNT16, CA14, PCDHA10, BMPR1A, L2HGDH, RBFOX3, ALDH8A1, KIR3DX1, ILDR1, RP11-286N22.8, ATP6AP1L, NIM1K, FBLIM1, CHST5, C20orf144, KCNG4, EYS,
RPS3AP5, ONECUT3, EML1, KCNE4, RP11-266L9.1, BSND, ZNF780B, C3orf70, MIR9-1HG, LRRC74BNL, FRMPD1, IQANK1, TTC22, RP13-198D9.4, LASP1NB, MOCS3, SHH, TNIP3, LHFPL5, ADAMTS4, ATCAY, MORN3, ODAPH, CIBAR1P2, SLC25A34,
ZBTB8B, TBC1D7, TAS2R4, RP11-175B9.3, GJC1, VSTM2A, PTK6, BCORP1, SLC16A10, SLC25A16, SHE, AL353898.1, TRMT10B, TRMT44, ADRB3, INSYN1, ACBD7, CCDC24, LZTS1, RP11-433O3.1, MACROD2, CYP4F8, ACOXL, XAGE5, APOC1P1,
MARVELD3, CAMK2B, ACP7, SLC30A2, SCRG1, LRRC37A9P, CTNNA2, CYP2B7P, ANXA13, SHISA9, FBXO48, PCDHA5, BCAS4, GRHL1, GHR, PLA2G4D, MUM1, ADGRF1, PTGIS, MTFMT, PLCD3, MPPED2, CYP20A1, KIRREL3, PABPC1P11
